Structure: ventral nerve cord primordium (part 2 of 3)
Species: Drosophila melanogaster
Database: Alliance of Genome Resources curated wild-type expression
Description: Primordium which is formed by the delamination of neuroblasts from the ventral neurogenic region. The first of five waves of delamination starts towards the end of embryonic stage 8. During stage 11, the mesectoderm loses contact with the outer surface and forms neuronal and glial precursors in the midline of this primordium.
Identifier: FBbt:00005554
Parent terms: is a developing embryonic structure; is a primordium; is a portion of tissue; is a ventral ectoderm derivative; part of extended germ band embryo

Genes expressed here, continued:
- D: (embryonic stage 9, RNA in situ); (embryonic stage 11, RNA in situ); 4 more
- DAAM: (embryonic stage 12, RNA in situ); (embryonic stage 11, RNA in situ)
- dan: (embryonic stage 9, RNA in situ); (embryonic stage 12, RNA in situ); 4 more
- danr (distal antenna-related): (embryonic stage 11, RNA in situ); (embryonic stage 10, RNA in situ); 2 more
- dbo: (embryonic stage 11, RNA in situ); (embryonic stage 12, RNA in situ); 4 more
- dco (discs overgrown): (embryonic stage 9, RNA in situ); (embryonic stage 10, RNA in situ); 2 more
- DCTN2-p50: (embryonic stage 11, RNA in situ); (embryonic stage 12, RNA in situ)
- Deaf1 (Deformed epidermal autoregulatory factor-1): (embryonic stage 12, RNA in situ); (embryonic stage 11, RNA in situ)
- Delta: (embryonic stage 10, RNA in situ); (embryonic stage 11, RNA in situ); 2 more
- Df31: (embryonic stage 12, RNA in situ); (embryonic stage 11, RNA in situ)
- Dfd: (embryonic stage 12, RNA in situ); (embryonic stage 11, RNA in situ)
- Dg: (embryonic stage 11, RNA in situ); (embryonic stage 12, RNA in situ)
- Diap1: (embryonic stage 10, RNA in situ); (embryonic stage 9, RNA in situ); 2 more
- Dlc90F: (embryonic stage 12, RNA in situ); (embryonic stage 11, RNA in situ); 2 more
- Dlip3: (embryonic stage 11, RNA in situ); (embryonic stage 9, RNA in situ); 2 more
- dlp: (embryonic stage 8, RNA in situ); (embryonic stage 7, RNA in situ); 4 more
- dnk: (embryonic stage 12, RNA in situ); (embryonic stage 11, RNA in situ)
- dnr1: (embryonic stage 9, RNA in situ); (embryonic stage 10, RNA in situ); 2 more
- Dnz1: (embryonic stage 11, RNA in situ); (embryonic stage 12, RNA in situ)
- dock: (embryonic stage 11, RNA in situ); (embryonic stage 12, RNA in situ)
- dor: (embryonic stage 10, RNA in situ); (embryonic stage 9, RNA in situ); 2 more
- dpa: (embryonic stage 11, RNA in situ); (embryonic stage 12, RNA in situ); 2 more
- Dph1: (embryonic stage 11, RNA in situ); (embryonic stage 12, RNA in situ)
- Dph2: (embryonic stage 11, RNA in situ); (embryonic stage 12, RNA in situ)
- dpn (deadpan): (embryonic stage 10, RNA in situ); (embryonic stage 11, RNA in situ); 4 more
- dpr12: (embryonic stage 11, RNA in situ); (embryonic stage 12, RNA in situ)
- Dr: (embryonic stage 8, RNA in situ); (embryonic stage 12, RNA in situ) PMID:9272951; 11 more
- Dref: (embryonic stage 12, RNA in situ); (embryonic stage 11, RNA in situ)
- Drgx: (embryonic stage 12, RNA in situ); (embryonic stage 11, RNA in situ)
- Drice: (embryonic stage 11, RNA in situ); (embryonic stage 12, RNA in situ)
- drl: (embryonic stage 9, RNA in situ); (embryonic stage 8, RNA in situ); 4 more
- drongo: (embryonic stage 7, RNA in situ); (embryonic stage 10, RNA in situ); 2 more
- Duba: (embryonic stage 8, RNA in situ); (embryonic stage 9, RNA in situ); 4 more
- Dus2: (embryonic stage 9, RNA in situ); (embryonic stage 12, RNA in situ); 2 more
- dUTPase: (embryonic stage 12, RNA in situ); (embryonic stage 11, RNA in situ)
- dve: (embryonic stage 12, RNA in situ); (embryonic stage 11, RNA in situ)
- Dyrk2: (embryonic stage 12, RNA in situ); (embryonic stage 11, RNA in situ); 2 more
- E(spl)m5-HLH: (embryonic stage 12, RNA in situ); (embryonic stage 11, RNA in situ)
- E(spl)m8-HLH: (embryonic stage 9, in situ reporter) PMID:7590238; (embryonic stage 8, in situ reporter) PMID:7590238; 1 more
- E(spl)mbeta-HLH: (embryonic stage 9, RNA in situ); (embryonic stage 11, RNA in situ); 4 more
- e(y)3: (embryonic stage 11, RNA in situ); (embryonic stage 12, RNA in situ)
- E(z): (embryonic stage 9, RNA in situ); (embryonic stage 12, RNA in situ); 2 more
- E2f1: (embryonic stage 11, RNA in situ); (embryonic stage 12, RNA in situ); 4 more
- E2f2: (embryonic stage 8, RNA in situ); (embryonic stage 9, RNA in situ); 4 more
- edl: (embryonic stage 11, RNA in situ); (embryonic stage, in situ reporter) PMID:12874129; 3 more
- eg: (embryonic stage 11, RNA in situ); (embryonic stage 12, RNA in situ)
- egg: (embryonic stage 10, RNA in situ); (embryonic stage 9, RNA in situ); 2 more
- eIF3b: (embryonic stage 12, RNA in situ); (embryonic stage 11, RNA in situ)
- eIF3e: (embryonic stage 12, RNA in situ); (embryonic stage 11, RNA in situ)
- eIF5: (embryonic stage 12, RNA in situ); (embryonic stage 11, RNA in situ)
- elm: (embryonic stage 12, RNA in situ); (embryonic stage 11, RNA in situ)
- EloA: (embryonic stage 8, RNA in situ); (embryonic stage 7, RNA in situ)
- Elp4: (embryonic stage 11, RNA in situ); (embryonic stage 12, RNA in situ)
- emei: (embryonic stage 9, RNA in situ); (embryonic stage 7, RNA in situ); 2 more
- en: (embryonic stage 9, RNA in situ); (embryonic stage 12, RNA in situ); 4 more
- ergic53: (embryonic stage 9, RNA in situ); (embryonic stage 10, RNA in situ)
- esg: (embryonic stage 12, RNA in situ); (embryonic stage 11, RNA in situ)
- esn: (embryonic stage 11, RNA in situ); (embryonic stage 12, RNA in situ)
- Etl1: (embryonic stage 12, RNA in situ); (embryonic stage 11, RNA in situ); 2 more
- Ets21C: (embryonic stage 12, RNA in situ); (embryonic stage 11, RNA in situ)
- Ets65A: (embryonic stage 11, RNA in situ); (embryonic stage 12, RNA in situ)
- eve: (embryonic stage 11, RNA in situ); (embryonic stage 12, RNA in situ)
- Evi5: (embryonic stage 11, RNA in situ); (embryonic stage 12, RNA in situ)
- exd: (embryonic stage 9, RNA in situ); (embryonic stage 7, RNA in situ); 2 more
- exex: (embryonic stage 11, RNA in situ); (embryonic stage 12, RNA in situ)
- ey: (embryonic stage 10, RNA in situ); (embryonic stage 9, RNA in situ); 2 more
- f-cup: (embryonic stage 12, RNA in situ); (embryonic stage 11, RNA in situ)
- Fak: (embryonic stage 10, immunohistochemistry) PMID:10585440
- Fas1: (embryonic stage 10, RNA in situ); (embryonic stage 9, RNA in situ); 2 more
- Fas3: (embryonic stage 12, RNA in situ); (embryonic stage 11, RNA in situ)
- fd96Ca: (embryonic stage 9, RNA in situ); (embryonic stage 11, RNA in situ); 2 more
- fd96Cb: (embryonic stage 9, RNA in situ); (embryonic stage 11, RNA in situ); 2 more
- feo: (embryonic stage 12, RNA in situ); (embryonic stage 11, RNA in situ)
- Fer1: (embryonic stage 11, RNA in situ); (embryonic stage 12, RNA in situ)
- Fer2 (48 related 2): (embryonic stage 12, RNA in situ); (embryonic stage 11, RNA in situ)
- Fer3: (embryonic stage 16, RNA in situ) PMID:12217327; (embryonic stage 15, RNA in situ) PMID:12217327; 7 more
- Fkbp39 (FK506-binding protein 39kD): (embryonic stage 11, RNA in situ); (embryonic stage 12, RNA in situ)
- Flacc: (embryonic stage 11, RNA in situ); (embryonic stage 12, RNA in situ)
- flfl: (embryonic stage 12, RNA in situ); (embryonic stage 11, RNA in situ)
- Flo1: (embryonic stage 12, RNA in situ); (embryonic stage 11, RNA in situ)
- Flo2: (embryonic stage 11, RNA in situ); (embryonic stage 12, RNA in situ)
- FoxK: (embryonic stage 11, RNA in situ); (embryonic stage 12, RNA in situ)
- fra: (embryonic stage 11, RNA in situ); (embryonic stage 12, RNA in situ)
- frj: (embryonic stage 10, RNA in situ); (embryonic stage 9, RNA in situ); 2 more
- fs(1)h: (embryonic stage 11, RNA in situ); (embryonic stage 10, RNA in situ); 2 more
- ftz (fushi tarazu): (embryonic stage 12, RNA in situ); (embryonic stage 11, RNA in situ)
- fzy: (embryonic stage 9, RNA in situ); (embryonic stage 11, RNA in situ); 2 more
- GAA1: (embryonic stage 12, RNA in situ); (embryonic stage 11, RNA in situ)
- Galphaq: (embryonic stage 12, RNA in situ); (embryonic stage 11, RNA in situ)
- Gbeta13F: (embryonic stage 11, RNA in situ); (embryonic stage 12, RNA in situ)
- gce (germ cell-expressed bHLH-PAS): (embryonic stage 11, RNA in situ); (embryonic stage 12, RNA in situ)
- gcm: (embryonic stage 12, RNA in situ); (embryonic stage 11, RNA in situ)
- Gcn5: (embryonic stage 12, RNA in situ); (embryonic stage 10, RNA in situ); 2 more
- Gcna: (embryonic stage 12, RNA in situ); (embryonic stage 11, RNA in situ)
- Gdi: (embryonic stage 9, RNA in situ); (embryonic stage 12, RNA in situ); 2 more
- Ge-1: (embryonic stage 11, RNA in situ); (embryonic stage 12, RNA in situ)
- geminin: (embryonic stage 11, RNA in situ); (embryonic stage 12, RNA in situ)
- Gen: (embryonic stage 12, RNA in situ); (embryonic stage 10, RNA in situ); 2 more
- gkt (glaikit): (embryonic stage 10, RNA in situ); (embryonic stage 11, RNA in situ); 2 more
- Gli (Gliotactin): (embryonic stage 9, RNA in situ); (embryonic stage 10, RNA in situ)
- Glos: (embryonic stage 11, RNA in situ); (embryonic stage 12, RNA in situ)
- GLS: (embryonic stage 11, RNA in situ); (embryonic stage 12, RNA in situ)
- Gmd: (embryonic stage 11, RNA in situ); (embryonic stage 9, RNA in situ); 2 more
- Gnf1: (embryonic stage 9, RNA in situ); (embryonic stage 10, RNA in situ)
- grim: (embryonic stage 12, RNA in situ); (embryonic stage 11, RNA in situ); 2 more
- Grip84: (embryonic stage 12, RNA in situ); (embryonic stage 11, RNA in situ)
- gro: (embryonic stage 12, RNA in situ); (embryonic stage 11, RNA in situ)
- gsb: (embryonic stage 12, RNA in situ); (embryonic stage 11, RNA in situ)
- gsb-n: (embryonic stage 12, RNA in situ); (embryonic stage 11, RNA in situ)
- gukh: (embryonic stage 9, RNA in situ); (embryonic stage 11, RNA in situ); 2 more
- gwl: (embryonic stage 11, RNA in situ); (embryonic stage 12, RNA in situ)
- Hacd2: (embryonic stage 12, RNA in situ); (embryonic stage 11, RNA in situ)
- halo: (embryonic stage 10, RNA in situ); (embryonic stage 9, RNA in situ)
- hang: (embryonic stage 11, RNA in situ); (embryonic stage 9, RNA in situ); 2 more
- hb: (embryonic stage 12, RNA in situ); (embryonic stage 9, RNA in situ); 2 more
- hbn: (embryonic stage 11, RNA in situ) PMID:10940637; (embryonic stage 12, RNA in situ) PMID:10940637; 1 more
- hd: (embryonic stage 11, RNA in situ); (embryonic stage 9, RNA in situ); 4 more
- HDAC1: (embryonic stage 11, RNA in situ); (embryonic stage 12, RNA in situ)
- Hey: (embryonic stage 11, RNA in situ); (embryonic stage 12, RNA in situ)
- hfp: (embryonic stage 11, RNA in situ); (embryonic stage 12, RNA in situ)
- HGTX: (embryonic stage 11, RNA in situ); (embryonic stage 12, RNA in situ)
- hid (head involution defective): (embryonic stage 11, RNA in situ); (embryonic stage 12, RNA in situ)
- hig: (embryonic stage 11, RNA in situ); (embryonic stage 10, RNA in situ); 2 more
- His2Av: (embryonic stage 11, RNA in situ); (embryonic stage 12, RNA in situ)
- hkb: (embryonic stage 12, RNA in situ); (embryonic stage 10, RNA in situ); 4 more
- HLH4C: (embryonic stage 11, RNA in situ); (embryonic stage 12, RNA in situ)
- HmgD (High mobility group protein D): (embryonic stage 11, RNA in situ); (embryonic stage 10, RNA in situ); 2 more
- HmgZ: (embryonic stage 11, RNA in situ); (embryonic stage 12, RNA in situ)
- Hmu: (embryonic stage 11, RNA in situ); (embryonic stage 12, RNA in situ)
- Hmx: (embryonic stage 11, RNA in situ) PMID:11091080; (embryonic stage 14, RNA in situ) PMID:11091080; 2 more
- hng2: (embryonic stage 12, RNA in situ); (embryonic stage 11, RNA in situ)
- homer: (embryonic stage 11, RNA in situ); (embryonic stage 10, RNA in situ); 2 more
- Hou: (embryonic stage 12, RNA in situ); (embryonic stage 9, RNA in situ); 4 more
- HP1c: (embryonic stage 12, RNA in situ); (embryonic stage 11, RNA in situ)
- Hpf1: (embryonic stage 9, RNA in situ); (embryonic stage 10, RNA in situ); 2 more
- Hrb98DE: (embryonic stage 9, RNA in situ); (embryonic stage 10, RNA in situ); 2 more
- Hs3st-A: (embryonic stage 11, RNA in situ); (embryonic stage 12, RNA in situ)
- Hsdl2: (embryonic stage 9, RNA in situ); (embryonic stage 10, RNA in situ)
- Hsp23: (embryonic stage 11, RNA in situ); (embryonic stage 12, RNA in situ)
- Hsp27 (Heat shock protein 27): (embryonic stage 11, RNA in situ); (embryonic stage 12, RNA in situ)
- Hsp83: (embryonic stage 12, RNA in situ); (embryonic stage 10, RNA in situ); 4 more
- hth: (embryonic stage 11, RNA in situ); (embryonic stage 12, RNA in situ)
- htl: (embryonic stage 15, in situ reporter) PMID:20980602; (embryonic stage 16, in situ reporter) PMID:20980602
- Ibf2: (embryonic stage 12, RNA in situ); (embryonic stage 11, RNA in situ); 2 more
- Idh3a: (embryonic stage 11, RNA in situ); (embryonic stage 12, RNA in situ)
- Imp: (embryonic stage 12, RNA in situ) PMID:10940634; (embryonic stage 10, RNA in situ) PMID:10940634; 1 more
- ImpL2: (embryonic stage 9, RNA in situ); (embryonic stage 10, RNA in situ)
- ind: (embryonic stage 11, RNA in situ); (embryonic stage 9, RNA in situ); 2 more
- Ing5 (Inhibitor of growth family member 5): (embryonic stage 8, RNA in situ); (embryonic stage 9, RNA in situ); 4 more
- insc (inscuteable): (embryonic stage 10, RNA in situ); (embryonic stage 12, RNA in situ); 2 more
- insv: (embryonic stage 12, RNA in situ); (embryonic stage 11, RNA in situ)
- IntS4: (embryonic stage 9, RNA in situ); (embryonic stage 12, RNA in situ); 2 more
- iPLA2-VIA: (embryonic stage 9, RNA in situ); (embryonic stage 10, RNA in situ); 2 more
- Ipo9: (embryonic stage 12, RNA in situ); (embryonic stage 11, RNA in situ)
- Iswi: (embryonic stage 12, RNA in situ); (embryonic stage 9, RNA in situ); 2 more
- jigr1 (jing interacting gene regulatory 1): (embryonic stage 9, RNA in situ); (embryonic stage 12, RNA in situ); 2 more
- jing: (embryonic stage 11, RNA in situ); (embryonic stage 12, RNA in situ)
- jumu (jumeau): (embryonic stage 12, RNA in situ); (embryonic stage 11, RNA in situ)
- Kaz: (embryonic stage 11, RNA in situ); (embryonic stage 12, RNA in situ)
- kdn: (embryonic stage 12, RNA in situ); (embryonic stage 11, RNA in situ)
- Klc: (embryonic stage 11, RNA in situ); (embryonic stage 12, RNA in situ)
- Klp3A: (embryonic stage 11, RNA in situ); (embryonic stage 12, RNA in situ)
- Klp61F: (embryonic stage 10, RNA in situ); (embryonic stage 12, RNA in situ); 2 more
- Klp67A: (embryonic stage 12, RNA in situ); (embryonic stage 11, RNA in situ)
- klu: (embryonic stage 9, RNA in situ); (embryonic stage 11, RNA in situ); 2 more
- kn: (embryonic stage 12, RNA in situ); (embryonic stage 11, RNA in situ)
- Kr: (embryonic stage 8, RNA in situ); (embryonic stage 7, RNA in situ); 4 more
- Kr-h1: (embryonic stage 11, RNA in situ); (embryonic stage 12, RNA in situ)
- ktub: (embryonic stage 8, RNA in situ); (embryonic stage 7, RNA in situ); 4 more
- kuk: (embryonic stage 9, RNA in situ); (embryonic stage 10, RNA in situ); 2 more
- l(1)sc: (embryonic stage 10, RNA in situ); (embryonic stage 12, RNA in situ); 4 more
- l(2)05714 (lethal (2) 05714): (embryonic stage 12, RNA in situ); (embryonic stage 10, RNA in situ); 2 more
- l(2)37Cb: (embryonic stage 12, RNA in situ); (embryonic stage 11, RNA in situ)
- l(2)k09913 (lethal (2) k09913): (embryonic stage 7, RNA in situ); (embryonic stage 8, RNA in situ); 4 more
- l(3)05822: (embryonic stage 11, RNA in situ); (embryonic stage 12, RNA in situ)
- l(3)neo38: (embryonic stage 7, RNA in situ); (embryonic stage 10, RNA in situ); 4 more
- lbm: (embryonic stage 12, RNA in situ); (embryonic stage 11, RNA in situ)
- Letm1: (embryonic stage 11, RNA in situ); (embryonic stage 12, RNA in situ)
- lin-28: (embryonic stage 10, RNA in situ); (embryonic stage 12, RNA in situ); 4 more
- Lipt2: (embryonic stage 12, RNA in situ); (embryonic stage 9, RNA in situ); 2 more
- Lis-1: (embryonic stage 11, RNA in situ); (embryonic stage 12, RNA in situ)
- Lmx1a: (embryonic stage 11, RNA in situ); (embryonic stage 12, RNA in situ); 1 more
- lncRNA:roX1: (embryonic stage 9, RNA in situ); (embryonic stage 8, RNA in situ); 4 more
- lok: (embryonic stage 9, RNA in situ); (embryonic stage 10, RNA in situ)
- lola: (embryonic stage 12, RNA in situ); (embryonic stage 11, RNA in situ)
- lolal: (embryonic stage 11, RNA in situ); (embryonic stage 12, RNA in situ)
- loqs: (embryonic stage 11, RNA in situ); (embryonic stage 12, RNA in situ)
- Lpin: (embryonic stage 11, RNA in situ); (embryonic stage 12, RNA in situ)
- Lrch: (embryonic stage 12, RNA in situ); (embryonic stage 9, RNA in situ); 2 more
- Lrt: (embryonic stage 10, RNA in situ); (embryonic stage 11, RNA in situ); 2 more
- M1BP: (embryonic stage 9, RNA in situ); (embryonic stage 10, RNA in situ); 2 more
- mad2: (embryonic stage 11, RNA in situ); (embryonic stage 9, RNA in situ); 4 more
- maf-S: (embryonic stage 11, RNA in situ); (embryonic stage 12, RNA in situ)
- MAGE: (embryonic stage 11, RNA in situ); (embryonic stage 9, RNA in situ); 2 more
- mago: (embryonic stage 10, RNA in situ); (embryonic stage 12, RNA in situ); 2 more
- Map205: (embryonic stage 11, RNA in situ); (embryonic stage 12, RNA in situ)
- Map60: (embryonic stage 12, RNA in situ); (embryonic stage 9, RNA in situ); 2 more
- Mapmodulin: (embryonic stage 12, RNA in situ); (embryonic stage 11, RNA in situ)
- mars: (embryonic stage 10, RNA in situ); (embryonic stage 11, RNA in situ); 2 more
- mask (multiple ankyrin repeats single KH domain): (embryonic stage 11, RNA in situ); (embryonic stage 12, RNA in situ)
- Mcm2: (embryonic stage 9, RNA in situ); (embryonic stage 10, RNA in situ); 2 more
- Mcm3: (embryonic stage 11, RNA in situ); (embryonic stage 9, RNA in situ); 2 more
- Mcm5: (embryonic stage 10, RNA in situ); (embryonic stage 9, RNA in situ); 2 more
- Mcm7: (embryonic stage 12, RNA in situ); (embryonic stage 11, RNA in situ)
- MED15: (embryonic stage 12, RNA in situ); (embryonic stage 11, RNA in situ)
- MED17: (embryonic stage 12, RNA in situ); (embryonic stage 11, RNA in situ); 2 more
- MED27: (embryonic stage 12, RNA in situ); (embryonic stage 8, RNA in situ); 2 more
- MED4: (embryonic stage 11, RNA in situ); (embryonic stage 9, RNA in situ); 4 more
- mei-38: (embryonic stage 11, RNA in situ); (embryonic stage 12, RNA in situ); 2 more
- melt: (embryonic stage 12, RNA in situ); (embryonic stage 11, RNA in situ)
- Men: (embryonic stage 12, RNA in situ); (embryonic stage 11, RNA in situ)
- Mes2: (embryonic stage 11, RNA in situ); (embryonic stage 12, RNA in situ)
- MESR4 (Misexpression suppressor of ras 4): (embryonic stage 11, RNA in situ); (embryonic stage 12, RNA in situ)
- metro: (embryonic stage 12, RNA in situ); (embryonic stage 11, RNA in situ)
- Mgat2 (Mannosyl (alpha-1,6-)-glycoprotein beta-1,2-N-acetylglucosaminyltransferase): (embryonic stage 11, RNA in situ); (embryonic stage 12, RNA in situ)
- mid: (embryonic stage 11, RNA in situ); (embryonic stage 12, RNA in situ)
- Mid1 (Mid1): (embryonic stage 12, RNA in situ); (embryonic stage 11, RNA in situ)
- milt: (embryonic stage 11, RNA in situ); (embryonic stage 9, RNA in situ); 4 more
- Mink (Mitotic spindle and nuclear protein): (embryonic stage 10, RNA in situ); (embryonic stage 9, RNA in situ); 2 more
- miple1: (embryonic stage 12, RNA in situ); (embryonic stage 11, RNA in situ)
- mir-10: (embryonic stage 10, RNA in situ) PMID:22393361; (embryonic stage 11, RNA in situ) PMID:22393361; 1 more
- mira: (embryonic stage 11, RNA in situ); (embryonic stage 10, RNA in situ); 2 more
- mirr: (embryonic stage 9, RNA in situ); (embryonic stage 10, RNA in situ)
- Mitf (mitf): (embryonic stage 8, RNA in situ); (embryonic stage 12, RNA in situ); 4 more
- Mkk4: (embryonic stage 11, RNA in situ); (embryonic stage 12, RNA in situ)
- Mkp3: (embryonic stage 8, RNA in situ); (embryonic stage 7, RNA in situ)
- Mlf: (embryonic stage 11, RNA in situ); (embryonic stage 12, RNA in situ)
- Mnt: (embryonic stage 11, RNA in situ); (embryonic stage 9, RNA in situ); 2 more
- Mob4: (embryonic stage 11, RNA in situ); (embryonic stage 10, RNA in situ); 2 more
- Moca-cyp (Moca-cyp): (embryonic stage 11, RNA in situ); (embryonic stage 12, RNA in situ)
- mod(mdg4): (embryonic stage 7, RNA in situ); (embryonic stage 9, RNA in situ); 4 more
- mor: (embryonic stage 9, RNA in situ); (embryonic stage 11, RNA in situ); 2 more
- Mps1: (embryonic stage 11, RNA in situ); (embryonic stage 12, RNA in situ)
- mre11: (embryonic stage 12, RNA in situ); (embryonic stage 11, RNA in situ)
- MRG15: (embryonic stage 11, RNA in situ); (embryonic stage 9, RNA in situ); 2 more
- mRpL45: (embryonic stage 11, RNA in situ); (embryonic stage 9, RNA in situ); 2 more
- msb1l: (embryonic stage 12, RNA in situ); (embryonic stage 11, RNA in situ)
- msk: (embryonic stage 10, RNA in situ); (embryonic stage 9, RNA in situ); 2 more
- msps: (embryonic stage 9, RNA in situ); (embryonic stage 11, RNA in situ); 2 more
- mthl5: (embryonic stage 12, RNA in situ); (embryonic stage 7, RNA in situ); 4 more
- Mtl: (embryonic stage 10, RNA in situ); (embryonic stage 12, RNA in situ); 2 more
- Muted: (embryonic stage 11, RNA in situ); (embryonic stage 12, RNA in situ)
- N: (embryonic stage 14, transcript expression) PMID:3123218
- Naa80: (embryonic stage 12, RNA in situ); (embryonic stage 11, RNA in situ)
- Nagk: (embryonic stage 12, RNA in situ); (embryonic stage 11, RNA in situ)
- NaPi-III: (embryonic stage 8, RNA in situ); (embryonic stage 11, RNA in situ); 2 more
- Nasp: (embryonic stage 11, RNA in situ); (embryonic stage 12, RNA in situ); 2 more
- naz: (embryonic stage 12, RNA in situ); (embryonic stage 15, in situ reporter) PMID:20980602; 9 more
- ncd: (embryonic stage 10, RNA in situ); (embryonic stage 11, RNA in situ); 2 more
- Nct: (embryonic stage 11, RNA in situ); (embryonic stage 12, RNA in situ)
- Ndfip: (embryonic stage 12, RNA in situ); (embryonic stage 9, RNA in situ); 2 more
- Nek2: (embryonic stage 8, RNA in situ); (embryonic stage 7, RNA in situ); 2 more
- nemy: (embryonic stage 12, RNA in situ); (embryonic stage 11, RNA in situ)
- nerfin-1: (embryonic stage 10, RNA in situ); (embryonic stage 12, RNA in situ); 4 more
- NetA: (embryonic stage 8, RNA in situ); (embryonic stage 9, RNA in situ); 2 more
- NetB (Netrin-B): (embryonic stage 12, RNA in situ); (embryonic stage 11, RNA in situ)
- neur: (embryonic stage 10, RNA in situ); (embryonic stage 12, RNA in situ); 4 more
- Nhe2: (embryonic stage 10, RNA in situ); (embryonic stage 9, RNA in situ); 2 more
- NimC4: (embryonic stage 11, RNA in situ); (embryonic stage 12, RNA in situ)
- Nnf1a: (embryonic stage 11, RNA in situ); (embryonic stage 10, RNA in situ); 2 more
- Nnk (Nicknack): (embryonic stage 12, RNA in situ); (embryonic stage 11, RNA in situ)
- noc: (embryonic stage 8, RNA in situ) PMID:8289824
- nod: (embryonic stage 10, RNA in situ); (embryonic stage 9, RNA in situ); 2 more
- nop5: (embryonic stage 10, RNA in situ); (embryonic stage 9, RNA in situ)
- Nopp140: (embryonic stage 10, RNA in situ); (embryonic stage 9, RNA in situ)
- Not1: (embryonic stage 9, RNA in situ); (embryonic stage 10, RNA in situ)
- Nrg: (embryonic stage 11, RNA in situ); (embryonic stage 12, RNA in situ)
- Nrt: (embryonic stage 11, RNA in situ); (embryonic stage 8, RNA in situ); 4 more
- nrv2 (nervana 2): (embryonic stage 12, RNA in situ); (embryonic stage 11, RNA in situ); 2 more
- nub: (embryonic stage 9, in situ reporter) PMID:9436984; (embryonic stage 10, in situ reporter) PMID:9436984; 4 more
- numb: (embryonic stage 12, RNA in situ); (embryonic stage 9, RNA in situ); 2 more
- Nup107: (embryonic stage 10, RNA in situ); (embryonic stage 11, RNA in situ); 2 more
- Nup35: (embryonic stage 12, RNA in situ); (embryonic stage 7, RNA in situ); 4 more
- Nup50: (embryonic stage 10, RNA in situ); (embryonic stage 9, RNA in situ)
- Nup54: (embryonic stage 11, RNA in situ); (embryonic stage 12, RNA in situ); 4 more
- Nup62: (embryonic stage 9, RNA in situ); (embryonic stage 11, RNA in situ); 2 more
- Nup93-2: (embryonic stage 11, RNA in situ); (embryonic stage 12, RNA in situ)
- nvy: (embryonic stage 10, RNA in situ); (embryonic stage 9, RNA in situ); 2 more
- Nxt1: (embryonic stage 9, RNA in situ); (embryonic stage 10, RNA in situ)
- oaf (out at first): (embryonic stage 10, RNA in situ); (embryonic stage 9, RNA in situ)
